# NSUN7

Organism: Homo sapiens
Source: miEAA, miRTarBase mature

microRNAs (8):
hsa-miR-548c-3p, hsa-miR-551b-5p, hsa-miR-124-3p, hsa-miR-328-3p, hsa-miR-874-5p, hsa-miR-3163, hsa-miR-510-3p, hsa-miR-9-5p
